Transcription factor: FKH2 (forkhead family transcription factor FKH2)
Species: Saccharomyces cerevisiae
Database: TFLink, small- and large-scale evidence

Targets (1536):
AAC1 AAC3 AAH1 AAR2 AAT2 ABP1 ABP140 ABZ1 ABZ2 ACC1 ACE2 ACH1 ACK1 ACL4 ACO2 ACS1 ACS2 ADD37 ADE16 ADE8 ADH1 ADH4 ADH6 ADK1 ADO1
ADP1 AEP1 AFR1 AFT2 AGE1 AGE2 AGP1 AGX1 AHA1 AHC1 AHP1 AIM11 AIM20 AIM25 AIM26 AIM29 AIM3 AIM32 AIM34 AIM36 AIR2 ALD6 ALG13 ALG5 ALK1
AMD1 AMD2 AMN1 ANB1 ANP1 APC1 APE1 APE2 API2 APM1 APP1 APS3 AQR1 ARA2 ARB1 ARC1 ARD1 ARE2 ARF2 ARG1 ARG5 ARG80 ARG82 ARO2 ARO3
ARO4 ARO7 ARO8 ARO9 ARP7 ARP9 ASC1 ASE1 ASG1 ASI1 ASI2 ASI3 ASK1 ASK10 ASN1 ASN2 ATC1 ATG15 ATG19 ATG22 ATG23 ATG26 ATG27 ATG31 ATG41
ATG8 ATP1 ATP2 ATP7 ATR1 ATX2 AUS1 AVT3 AYR1 BAP2 BAP3 BAT2 BBC1 BCH2 BDF1 BDF2 BDP1 BER1 BFR1 BGL2 BMH1 BMH2 BMT5 BMT6 BNA2
BNA4 BNA7 BNR1 BNS1 BOI1 BRE5 BRN1 BRO1 BRP1 BRR1 BRR6 BRX1 BSC1 BSD2 BTS1 BUD17 BUD19 BUD20 BUD22 BUD27 BUD28 BUD3 BUD31 BUD4 BUD7
BUD8 BUD9 BUL2 BUR2 BUR6 CAC2 CAF130 CAJ1 CAM1 CAP1 CAR1 CAR2 CBF5 CBK1 CBP3 CCL1 CCT4 CCT5 CCT6 CCW12 CCW14 CDC11 CDC19 CDC20 CDC21
CDC26 CDC33 CDC42 CDC5 CDC50 CDC55 CDC6 CDC7 CDC73 CDC8 CDD1 CGR1 CHA1 CHS2 CHS7 CIC1 CIK1 CIN1 CIN8 CIS3 CIT1 CIT2 CIT3 CKA2 CKB2
CKI1 CKS1 CLB1 CLB2 CLB3 CLB4 CLB5 CLB6 CLN1 CLN2 CLN3 CLU1 CMC4 CMP2 CMS1 CNA1 CNS1 COA3 COG2 COG5 COG6 COG8 COQ11 COQ6 COR1
COT1 COX19 COX20 COX8 CPA1 CPA2 CPR1 CPR4 CPR6 CRG1 CRH1 CRP1 CSG2 CSL4 CSM1 CTF19 CTR2 CTR9 CTS1 CUE5 CUP9 CUR1 CWC25 CWP1 CWP2
CYB5 CYC1 CYC2 CYC3 CYC7 CYK3 CYM1 CYT1 CYT2 DAP1 DBF2 DBP2 DBP3 DBP6 DBR1 DCC1 DCD1 DCN1 DCP1 DCP2 DCS2 DDR2 DDR48 DED81 DEF1
DFG10 DFR1 DIA3 DIA4 DIC1 DIF1 DIG1 DIM1 DIN7 DIP2 DIT1 DIT2 DML1 DOM34 DOT5 DOT6 DPH6 DPM1 DRN1 DRS1 DSE1 DSE2 DUG2 DUN1 DUR1
DUR3 DUS3 DUS4 DXO1 EAF3 EAR1 ECM1 ECM10 ECM13 ECM14 ECM15 ECM19 ECM2 ECM22 ECM3 ECM30 ECM33 ECM38 EDC2 EDC3 EDS1 EFB1 EFM4 EFT1 EGD1
EGT2 EIS1 EKI1 ELO1 ELP3 EMG1 EMP24 EMP70 ENA1 ENO2 ENP2 ENT5 ENV7 ENV9 EPL1 ERB1 ERC1 ERF2 ERG1 ERG10 ERG11 ERG2 ERG20 ERG25 ERG26
ERG27 ERG4 ERG8 ERO1 ERP2 ERP3 ERP4 ERS1 ERV14 ERV29 EST1 EST3 ETT1 EXG1 EXG2 EXO5 FAA1 FAB1 FAF1 FAP1 FAR10 FAR3 FAS2 FCF1 FCP1
FES1 FET3 FET4 FIR1 FIS1 FKH1 FKH2 FKS1 FKS3 FLC1 FLC2 FLO11 FLO9 FLR1 FLX1 FMP25 FMP33 FMP48 FOL1 FOL2 FPR4 FRD1 FRE1 FRK1 FRS1
FRS2 FRT1 FRT2 FSF1 FSH1 FTR1 FUB1 FUN12 FUR1 FYV12 FYV6 GAC1 GAL11 GAL80 GAP1 GAS1 GAS3 GAT1 GAT4 GBP2 GCN1 GCN20 GCN3 GCN4 GCV2
GDH1 GDH2 GDH3 GDS1 GDT1 GEP3 GFD2 GGC1 GIC1 GIC2 GIM5 GIP3 GIS2 GLC7 GLG1 GLG2 GLK1 GLN1 GLN4 GLO4 GLR1 GLY1 GMC1 GMH1 GND2
GPA1 GPA2 GPG1 GPI17 GPM1 GPN3 GPT2 GRE2 GRS1 GSY2 GTO3 GTR1 GTT3 GYL1 GYP6 GZF3 HAA1 HAC1 HAL1 HAS1 HCH1 HCM1 HEK2 HEM1 HEM12
HEM25 HEM4 HGH1 HHF1 HHT1 HIF1 HIR2 HIS2 HIS4 HIT1 HKR1 HMO1 HMRA1 HMRA2 HMS1 HMS2 HNM1 HNT1 HOF1 HOG1 HOM2 HOM3 HOS3 HPF1 HPT1
HRB1 HRI1 HRP1 HRR25 HSC82 HSL1 HSL7 HSP10 HSP150 HSP30 HSP31 HSP60 HST3 HTA1 HTA2 HTB1 HTB2 HTS1 HTZ1 HUG1 HXT1 HXT12 HXT2 HXT3 HXT7
HYM1 HYP2 IBA57 ICP55 ICS2 ICS3 ICT1 ICY1 IDI1 IES5 IES6 IFM1 IGD1 IGO1 ILS1 ILV2 ILV3 ILV5 IMD3 IMD4 IMG2 IML2 IML3 IMP4 INM1
INO4 INP1 INP2 IPI3 IPP1 IQG1 IRC13 IRC22 IRC7 IRC8 ISA1 ISA2 ISC10 ISD11 IST1 IST2 ISU1 ISW2 IXR1 JEN1 JIP4 JJJ2 JJJ3 JLP2 JSN1
KAE1 KAP95 KAR3 KAR4 KCC4 KDX1 KGD2 KIN3 KIN4 KIP2 KNH1 KRE33 KRE6 KRI1 KRR1 KRS1 KSH1 KTI11 KTI12 KTR2 KTR5 LAC1 LAG2 LAM4 LAS21
LCB1 LCB3 LCB5 LCL3 LDB16 LEU1 LEU2 LEU4 LIA1 LNP1 LOC1 LPX1 LRP1 LSB1 LSM1 LSM3 LSM5 LSM6 LSP1 LST8 LTE1 LTP1 LUC7 LYS12 LYS20
LYS21 LYS4 LYS9 MAD1 MAD2 MAG2 MAK11 MAK16 MAK5 MAM33 MAS1 MBB1 MBF1 MCD4 MCM1 MCM3 MCM7 MCT1 MDG1 MDH2 MDL2 MDM20 MDM30 MDM35 MDM38
MDS3 MDV1 MDY2 MEC1 MED1 MET13 MET14 MET17 MET3 MET4 MET6 MEX67 MF(ALPHA)2 MFM1 MGA1 MGE1 MGM101 MGR2 MHF1 MHP1 MHR1 MIA40 MIC27 MIM1 MIP6
MIR1 MIT1 MIX17 MKK1 MKS1 MLH2 MLP1 MLP2 MMR1 MMS2 MMS22 MND1 MNL2 MNN1 MNN4 MNT2 MOB1 MOB2 MOD5 MOG1 MON1 MOT1 MOT2 MOT3 MPS3
MRH1 MRM2 MRP10 MRPL11 MRPL27 MRPL3 MRPL32 MRPL35 MRPL4 MRPL8 MRPL9 MRPS17 MRPS18 MRPS35 MRT4 MRX11 MSB1 MSB2 MSC6 MSG5 MSH4 MSN2 MSN4 MSP1 MSS1
MTC3 MTC6 MTC7 MTQ1 MTQ2 MTR4 MUB1 MUD1 MUK1 MUM3 MUP1 MUS81 MVP1 MYO1 MYO4 MYO5 NAB2 NAF1 NAT2 NAT3 NAT4 NBA1 NCE102 NCL1 NCP1
NCS2 NDD1 NDE1 NDE2 NEJ1 NET1 NEW1 NGL2 NHP6A NHP6B NIP100 NMA1 NMT1 NNF1 NNT1 NOC2 NOC3 NOC4 NOG1 NOP12 NOP15 NOP16 NOP19 NOP2 NOP4
NOP53 NOP56 NOP7 NOT5 NPA3 NPL3 NPL6 NPR3 NPT1 NRG1 NRM1 NSA1 NSA2 NSR1 NTE1 NUC1 NUM1 NUP120 NUP188 NUP2 NUP49 NUP53 NUP57 OAZ1 OCA1
OCA2 OCA5 ODC1 OLE1 OM14 OPI3 OPT2 OPY1 OPY2 OSH7 OST3 OST5 OYE3 PAC11 PAI3 PAN1 PAP2 PAU17 PBI2 PBP2 PBS2 PBY1 PCI8 PCL1 PCL10
PCL9 PDA1 PDC1 PDE1 PDI1 PDR1 PDR16 PDR17 PDS1 PDS5 PEP4 PEP5 PER33 PES4 PET127 PET20 PET54 PET9 PEX1 PEX13 PEX25 PEX27 PEX28 PEX34 PEX8
PFK1 PFK2 PFS1 PGA1 PGI1 PGK1 PGM1 PGM2 PHM6 PHO11 PHO12 PHO23 PHO3 PHO4 PHO5 PHO8 PHO84 PHO86 PHO90 PIB2 PIC2 PIK1 PIR5 PLB3 PLM2
PMA1 PMC1 PMD1 PMP1 PMP2 PMR1 PMT4 PMT7 PNC1 POL30 POL5 POP3 PPA2 PPH21 PPN1 PRC1 PRE1 PRE10 PRE2 PRE4 PRE5 PRE6 PRE7 PRK1 PRM4
PRO2 PRP31 PRP6 PRS1 PRT1 PRX1 PRY1 PRY2 PRY3 PSH1 PST2 PTP3 PTR2 PUB1 PUF2 PUF3 PUP2 PUP3 PUT3 PUT4 PWP1 PXR1 PYC1 PYC2 PYK2
PZF1 QCR10 QCR6 QCR9 RAD23 RAD3 RAD30 RAD51 RAD7 RAM2 RAS2 RAX2 RBA50 RBG1 RBG2 RCF2 RCK1 REB1 REC114 REG2 RET2 REX2 REX3 REX4 RFA2
RFC5 RFU1 RGA2 RGI1 RGI2 RGS2 RHB1 RHO3 RHO5 RIB1 RIB3 RIB7 RIM15 RIM2 RIM20 RIM4 RKI1 RKR1 RLI1 RLM1 RMI1 RML2 RMT2 RNH202 RNH203
RNP1 RNR1 RNR2 RNR3 RNR4 RNT1 ROG3 ROK1 ROX3 ROY1 RPA135 RPA14 RPA34 RPA49 RPB8 RPC17 RPC19 RPC25 RPC37 RPD3 RPE1 RPF2 RPI1 RPL10 RPL11A
RPL12A RPL12B RPL13A RPL13B RPL14A RPL14B RPL15A RPL15B RPL16A RPL16B RPL17A RPL17B RPL18A RPL18B RPL19A RPL19B RPL1B RPL20A RPL20B RPL21A RPL21B RPL22A RPL22B RPL23A RPL23B
RPL24A RPL24B RPL26A RPL26B RPL27A RPL27B RPL28 RPL29 RPL2A RPL3 RPL30 RPL32 RPL33A RPL33B RPL35B RPL36A RPL36B RPL37A RPL37B RPL38 RPL39 RPL40A RPL40B RPL41A RPL41B
RPL42A RPL42B RPL43A RPL4A RPL5 RPL6A RPL6B RPL7A RPL7B RPL8A RPL8B RPL9A RPL9B RPM2 RPN11 RPN12 RPN13 RPN14 RPN3 RPN8 RPO26 RPP0 RPP2A RPS10A RPS10B
RPS11B RPS12 RPS13 RPS14A RPS14B RPS15 RPS16A RPS16B RPS17A RPS18B RPS19A RPS19B RPS1A RPS1B RPS2 RPS20 RPS21A RPS21B RPS22A RPS22B RPS23A RPS23B RPS24B RPS25A RPS25B
RPS26A RPS26B RPS27A RPS27B RPS28A RPS28B RPS29B RPS3 RPS30A RPS30B RPS4A RPS4B RPS5 RPS6A RPS6B RPS7B RPS8A RPS8B RPS9A RPT1 RPT2 RPT6 RRB1 RRG1 RRG7
RRM3 RRN5 RRP14 RRP15 RRP45 RRP46 RRP6 RRP7 RRP9 RRS1 RRT5 RSA1 RSA3 RSB1 RSC1 RSC6 RSF2 RSM22 RSM26 RSM27 RSN1 RSP5 RTC4 RTN1 RTP1
RTT107 RVS161 SAC1 SAC3 SAM1 SAM2 SAM4 SAS10 SAT4 SBA1 SBE2 SBH2 SBP1 SCJ1 SCO1 SCP160 SCS22 SCW10 SCW11 SDC25 SDH1 SDL1 SEC12 SEC15 SEC17
SEC23 SEC28 SEC39 SEC53 SEC59 SEC63 SEC8 SED1 SED5 SEH1 SEM1 SEN2 SEN54 SER1 SES1 SFC1 SFG1 SFH1 SFK1 SFM1 SFP1 SFT1 SGF29 SGF73 SGO1
SGT2 SHE1 SHH3 SHM2 SHR5 SIC1 SIF2 SIL1 SIM1 SIP5 SIR4 SIS1 SIS2 SIT1 SIT4 SIZ1 SKG6 SKI6 SKI7 SKM1 SKN1 SKP2 SKS1 SLA2 SLD5
SLM2 SLM4 SLM5 SLO1 SLS1 SLU7 SLX5 SLX8 SMA2 SMB1 SMC2 SMC5 SMF1 SMF2 SMI1 SMK1 SML1 SMX3 SMY1 SNA2 SND1 SND3 SNF1 SNF2 SNF4
SNF6 SNQ2 SNU114 SNX4 SOD1 SOD2 SOH1 SOK2 SOL2 SOP4 SOR1 SPB1 SPC2 SPC24 SPC34 SPG5 SPL2 SPO12 SPO19 SPO20 SPO24 SPO77 SPS4 SPT15 SPT21
SPT7 SRB8 SRC1 SRL1 SRN2 SRO9 SRP102 SRP68 SRT1 SRV2 SSA1 SSA2 SSB1 SSC1 SSF2 SSH1 SSK22 SSN8 SSO2 SSP120 SSS1 SSY5 SSZ1 STE14 STE2
STE23 STM1 STO1 STP22 STP3 STP4 STT3 SUE1 SUI1 SUI2 SUN4 SUP35 SUR2 SUR7 SUT1 SUT2 SVF1 SVL3 SWC5 SWI1 SWI5 SWM1 SWT1 SYO1 TAF6
TAH1 TAH11 TAH18 TAL1 TAO3 TAT1 TCB1 TCM62 TDA3 TDA6 TDA7 TDH1 TDH2 TDH3 TEC1 TEF1 TEF4 TEM1 TFA2 TFB1 TFB2 TFG1 TFS1 TGL2 THG1
THI21 THI4 THI7 TIF1 TIF11 TIF3 TIF34 TIF35 TIM10 TIM12 TIM13 TIM18 TIM21 TIM23 TIM9 TIP1 TIP20 TIR2 TIR3 TKL1 TKL2 TMA17 TMA20 TOM70 TOP2
TOP3 TOS1 TOS2 TOS4 TOS6 TOS8 TPA1 TPI1 TPO1 TPO4 TRE2 TRI1 TRM11 TRM13 TRM2 TRM7 TRM8 TRP2 TRP3 TRS120 TRS31 TRX1 TRX2 TSA1 TSC13
TSR1 TSR2 TSR3 TSR4 TUB3 TUP1 TYE7 TYR1 UBA1 UBA2 UBA3 UBC13 UBC4 UBC6 UBC8 UBI4 UBP1 UBR1 UBX4 UBX6 UFD4 UFE1 UFO1 UGA4 UGO1
UGP1 ULA1 UME1 UME6 URA3 URA4 URA6 URB2 URH1 URK1 USB1 USV1 UTH1 UTP13 UTP14 UTP15 UTP22 UTP23 UTP4 UTR2 UTR4 UTR5 VAC17 VEL1 VHS2
VID22 VID24 VIK1 VMA1 VMA10 VMA13 VMA21 VMA3 VMA5 VMA6 VMA7 VMA8 VMA9 VMR1 VOA1 VPH1 VPH2 VPS21 VPS24 VPS27 VPS28 VPS29 VPS30 VPS53 VPS54
VPS60 VPS71 VPS73 VPS74 VPS8 VRP1 VTC1 VTC3 VTC4 VTI1 WHI2 WHI4 WRS1 WSC2 WSC4 WTM1 XRN1 YAF9 YAH1 YAP6 YAT1 YBP1 YCG1 YCH1 YCK2
YCK3 YCP4 YCS4 YDJ1 YEF3 YEH1 YET3 YGP1 YHB1 YHP1 YIH1 YKT6 YMC2 YML6 YMR1 YNG1 YOP1 YOR1 YPC1 YPI1 YPS1 YPS6 YPS7 YPT31 YRA1
YRA2 YRF1-2 YRF1-3 YRO2 YSY6 YTM1 YVC1 ZEO1 ZRT1 ZUO1 ZWF1
